DOXEPIN
Homo sapiens, Probes & Drugs

Targets (18):
- ALDH1A1 (aldehyde dehydrogenase 1 family member A1): biochemical pActivity 4.58
- CACNA1B (calcium voltage-gated channel subunit alpha1 B): cellular pActivity 4.75
- CHRM1 (cholinergic receptor muscarinic 1): biochemical pActivity 6.45
- CYP1A2 (cytochrome P450 family 1 subfamily A member 2): biochemical pActivity 4.9
- CYP2D6 (cytochrome P450 family 2 subfamily D member 6 (gene/pseudogene)): biochemical pActivity 5.4
- HRH1 (histamine receptor H1): antagonist; biochemical pActivity 9.5; cellular pActivity 9.6
- HTR2B (5-hydroxytryptamine receptor 2B): biochemical pActivity 7.6
- KDM4E (lysine demethylase 4E): biochemical pActivity 4.4
- KMT2A (lysine methyltransferase 2A): biochemical pActivity 4.45
- LMNA (lamin A/C): biochemical pActivity 6.4
- MEN1 (menin 1): biochemical pActivity 4.45
- NFKB1 (nuclear factor kappa B subunit 1): biochemical pActivity 5.1
- PMP22 (peripheral myelin protein 22): biochemical pActivity 4.07
- RECQL (RecQ like helicase): biochemical pActivity 4.55
- SLC6A2 (solute carrier family 6 member 2): inhibitor; biochemical pActivity 7.54
- SLC6A4 (solute carrier family 6 member 4): inhibitor; biochemical pActivity 7.17
- TGR: biochemical pActivity 4.85
- TSHR (thyroid stimulating hormone receptor): biochemical pActivity 8.7
